Relations of Homo sapiens ELAVL4 in MSigDB transcription factor motif sets, through Pathway Commons

ELAVL4 has its expression controlled by AHR; AR; ATF2; ATP12A; CDX2; CEBPA; E2F1; ESR1; ESRRA; ETS2; ETV4; FOXA1; FOXI1; FOXM1; FOXO4; GATA1; GATA3; GATA6; GFI1; HAND1; HLF; HNF1A; HOXA9; HSF1; HSF2.
ELAVL4 has its expression controlled by IRF1; JUN; KAT2B; LEF1; LMO2; MAF; MAZ; MECOM; MEF2A; MEIS1; MYB; MYOD1; NFIL3; NKX2-1; NR3C1; PAX2; PAX4; PCBP1; PDX1; PGR; POU1F1; POU2F1; POU3F1; REL; RFX1.
ELAVL4 has its expression controlled by RORA; RREB1; RXRB; SOX5; SOX9; SRF; SRY; TAL1; TCF3; TCF4; TLX2; VSX1; YY1; ZEB1.